Organism: Homo sapiens
Source: Harmonizome dataset COMPARTMENTS Text-mining Protein Localization Evidence Scores
Set type: cellular component
Association: protein-cellular component associations from automated text-mining of biomedical literature
Measurement: association by text-mining

Genes (29):
PRIM1, RFC3, RFC5, RFC4, GADD45G, DTYMK, RFC1, RFC2, CLEC3B, POLH, GADD45B, GP5, REV3L, PCNA, LIG1, UNG, GADD45A, NFIC, NFIX, POLI, RAD50, MSH2, BRCA2, MLH1, MRE11,
BRCA1, TXN, HLA-B, POLG

Set: dna polymerase complex
A protein complex that possesses DNA polymerase activity and is involved in template directed synthesis of DNA. (Gene Ontology, GO_0042575)
